congenital anomalies of kidney and urinary tract syndrome with or without hearing loss, abnormal ears, or developmental delay
Drosophila melanogaster, Alliance of Genome Resources disease annotations

A syndrome characterized by variable congenital anomalies of the kidney and urinary tract and variable presentation of ear abnormalities, hearing loss, and global developmental delay that has material basis in heterozygous mutation in the PBX1 gene on chromosome 1q23.3 or deletion of a genomic region that includes the PBX1 gene.

Identifier: DOID:0112359
Synonyms: CAKUTHED
Parent terms: is a autosomal dominant disease; is a urinary system disease; is a syndrome; is a Multiple Abnormalities
Evidence codes: IEA electronic annotation

Associated genes (2):
- exd (extradenticle): implicated via orthology, IEA based on PBX1 (Hsa), Pbx1 (Mmu)
- Son (Son RNA binding protein): implicated via orthology, IEA based on SON (Hsa)
